Gene set: CD16-negative, CD56-bright Natural Killer cell - Respiratory System
Species: Homo sapiens
Database: Enrichr library HuBMAP ASCTplusB augmented 2022
Set type: marker genes of a cell type
Resource: https://hubmapconsortium.github.io/ccf-asct-reporter/

Genes (101):
AOAH, ARHGAP9, CCL3, CCL4, CCL4L2, CCL5, CD2, CD244, CD247, CD3D, CD3E, CD48, CD5, CD52, CD53, CD69, CD7, CD8A, CD8B, CD96, CRTAM, CST7, CTLA4, CTSW, CXCR3,
CXorf65, CYTIP, FASLG, FCRL6, GIMAP7, GNLY, GPR171, GPR174, GRAP2, GZMA, GZMB, GZMH, GZMK, HCST, ICOS, IFNG, IL10RA, IL18RAP, IL2RB, IL2RG, ITGB7, JAML, KIR2DL4, KLRB1, KLRK1,
LCP2, NCR3, NKG7, P2RY10, PDCD1, PRF1, PTGDR, PTPN7, PTPRC, PTPRCAP, PYHIN1, RASAL3, RGS1, RP4-742C19.12, SAMSN1, SASH3, SCML4, SH2D1A, SIRPG, SIT1, SKAP1, SLA, SLAMF1, SLAMF6, SPTSSB,
TAGAP, TBX21, THEMIS, TIGIT, TRAC, TRAT1, TRAV12-2, TRAV13-1, TRAV17, TRAV8-2, TRBC1, TRBC2, TRBV19, TRBV20-1, TRBV5-1, TRDC, TRGC1, TRGC2, TRGV10, TRGV4, UBASH3A, XCL1, XCL2, ZAP70, ZNF683,
ZNF831
